Organism: Homo sapiens
Source: miEAA, miRBase Seed family mature

microRNAs (1):
- hsa-miR-2052

microRNA set: GUUUUGA
